# HNRNPF

Organism: Homo sapiens
Source: Enrichr library BioPlex 2017
Set type: proteins that physically interact with the named protein or belong to its complex
Resource: http://bioplex.hms.harvard.edu/

Genes (12):
CDKN2AIP, PECR, ZCCHC8, HSD17B8, RBM7, ANGEL2, DPP9, AMMECR1, SUPT5H, ACOX1, SUPV3L1, STN1
